Organism: Sus scrofa
Source: Gene Ontology annotations
Aspect: biological process
Evidence codes: IEA electronic annotation

Genes annotated directly (1):
- SLC17A5 (solute carrier family 17 member 5): involved in, IEA

GO term: D-glucuronate transmembrane transport
The process in which D-glucuronate, the D-enantiomer of glucuronate, is transported across a lipid bilayer, from one side of a membrane to the other.
Identifier: GO:0042874
Parent terms: is a glucuronate transmembrane transport
